lipid biosynthetic process
Mus musculus, Gene Ontology annotations

The chemical reactions and pathways resulting in the formation of lipids, compounds soluble in an organic solvent but not, or sparingly, in an aqueous solvent.

Identifier: GO:0008610
Synonyms: lipid anabolism; lipid biosynthesis; lipid formation; lipid synthesis; lipogenesis
Parent terms: is a lipid metabolic process; is a biosynthetic process
Child terms with annotated genes: fatty acid biosynthetic process (119); steroid biosynthetic process (90); isoprenoid biosynthetic process (36); ether lipid biosynthetic process (13); phospholipid biosynthetic process (208); glycolipid biosynthetic process (84); sphingolipid biosynthetic process (98); glycerolipid biosynthetic process (188); neutral lipid biosynthetic process (34); fatty acid derivative biosynthetic process (27)
Aspect: biological process
Further genes annotated only to more specific terms: 500
Evidence codes: IBA biological aspect of ancestor; IDA direct assay; IEA electronic annotation; IGI genetic interaction; IMP mutant phenotype; ISO sequence orthology; ISS sequence or structural similarity; NAS non-traceable author statement; TAS traceable author statement

Genes annotated directly (23):
- Acaca (acetyl-Coenzyme A carboxylase alpha): involved in, IMP PMID:16717184; IGI with Acacb PMID:17210641
- Acly (ATP citrate lyase): involved in, ISS; IEA; ISO
- Acsl1 (acyl-CoA synthetase long-chain family member 1): involved in, ISO
- Acsl4 (acyl-CoA synthetase long-chain family member 4): involved in, IEA; ISO
- Acss2 (acyl-CoA synthetase short-chain family member 2): involved in, ISO
- Afap1 (actin filament associated protein 1): acts upstream of or within, IMP PMID:25043309
- Agps (alkylglycerone phosphate synthase): acts upstream of or within, ISO | involved in, IEA; IBA
- Bckdk (branched chain ketoacid dehydrogenase kinase): involved in, IEA; ISO
- Dctn6 (dynactin 6): involved in, NAS PMID:10318868
- Ep300 (E1A binding protein p300): acts upstream of or within, ISO
- Fasn (fatty acid synthase): involved in, IMP PMID:16054078; IDA PMID:16054098
- Gpat4 (glycerol-3-phosphate acyltransferase 4): involved in, IMP PMID:16449762
- Jmjd1c (jumonji domain containing 1C): involved in, IMP PMID:32034158
- Lipa (lipase A, lysosomal acid type): acts upstream of or within, IMP PMID:28402950
- Mlxipl (MLX interacting protein-like): acts upstream of or within, ISO | involved in, IEA; ISO
- Olah (oleoyl-ACP hydrolase): involved in, IBA
- Prkaa1 (protein kinase, AMP-activated, alpha 1 catalytic subunit): involved in, IDA PMID:21459323
- Prkaa2 (protein kinase, AMP-activated, alpha 2 catalytic subunit): involved in, IDA PMID:21459323
- Prpf19 (pre-mRNA processing factor 19): acts upstream of or within, IDA PMID:17118936
- Rictor (RPTOR independent companion of MTOR, complex 2): involved in, IDA PMID:29232555
- Scd1 (stearoyl-Coenzyme A desaturase 1): involved in, TAS PMID:22318315; IEA
- Sik2 (salt inducible kinase 2): acts upstream of or within, ISO
- Srebf1 (sterol regulatory element binding transcription factor 1): involved in, IDA PMID:21459323; IEA; ISO

Genes annotated directly: involved in, IEA (12):
- Acsl3 (acyl-CoA synthetase long-chain family member 3)
- Ch25h (cholesterol 25-hydroxylase)
- Degs1 (delta 4-desaturase, sphingolipid 1)
- Degs1l (delta 4-desaturase, sphingolipid 1 like)
- Degs2 (delta 4-desaturase, sphingolipid 2)
- Fads6 (fatty acid desaturase domain family, member 6)
- Far1 (fatty acyl CoA reductase 1)
- Faxdc2 (fatty acid hydroxylase domain containing 2)
- Fdft1 (farnesyl diphosphate farnesyl transferase 1)
- Msmo1 (methylsterol monoxygenase 1)
- Sc5d (sterol-C5-desaturase)
- Selenoi (selenoprotein I)
